Organism: Schizosaccharomyces pombe
Source: PomBase single-locus phenotype annotations

Genes whose perturbation gives this phenotype (2):
- cyr1 (adenylate cyclase): cyr1delta (deletion, reporter gene assay) PMID:11014802
- git3 (G-protein-coupled receptor Git3): git3delta (deletion, reporter gene assay) PMID:11014802

Phenotype: increased cell population growth on gluconate carbon source
A vegetative cell population growth phenotype in which cell growth is increased relative to normal in a medium containing gluconate as the carbon source.
Identifier: FYPO:0006234
Synonyms: increased vegetative cell growth on gluconate carbon source
Parent terms: is a increased vegetative cell population growth
